# clopidogrel pharmacokinetics pathway

Organism: Homo sapiens
Source: Rat Genome Database Pathway Ontology annotations
Evidence codes: EXP inferred from experiment

The pathway of processing - absorption, distribution, metabolism or elimination - of clopidogrel. The drug is an inhibitor of ADP-dependent platelet activation and aggregation. Genetic variations can result in changes in the availability of the drug.

Genes annotated directly: EXP from SMPDB (9):
- CYP3A5 (cytochrome P450 family 3 subfamily A member 5)
- PON1 (paraoxonase 1)
- CYP2C19 (cytochrome P450 family 2 subfamily C member 19)
- ABCB1 (ATP binding cassette subfamily B member 1)
- CYP2B6 (cytochrome P450 family 2 subfamily B member 6)
- CYP2C9 (cytochrome P450 family 2 subfamily C member 9)
- CYP3A4 (cytochrome P450 family 3 subfamily A member 4)
- CYP1A2 (cytochrome P450 family 1 subfamily A member 2)
- P2RY12 (purinergic receptor P2Y12)

Identifier: PW:0001466
Parent terms: is a clopidogrel drug pathway
